Relations of Homo sapiens TBC1D15 in MSigDB transcription factor motif sets, through Pathway Commons

TBC1D15 has its expression controlled by AR; ARNT; CREB1; ESRRA; MAX; MYC; NRF1; SF1.